cervix disease
Danio rerio, Alliance of Genome Resources disease annotations

An uterine disease that is located in the cervix.

Identifier: DOID:2253
Synonyms: cervix diseases; uterine cervical disease; uterine cervical diseases
Parent terms: is a uterine disease
Child terms with annotated genes: cervicitis (2); Uterine Cervical Neoplasms (253)
Evidence codes: IEA electronic annotation

Associated genes (79):
- adam9a (ADAM metallopeptidase domain 9a): marker via orthology, IEA based on ADAM9 (Hsa)
- adam9b (ADAM metallopeptidase domain 9b): marker via orthology, IEA based on ADAM9 (Hsa)
- birc5a (baculoviral IAP repeat containing 5a): implicated via orthology, IEA based on BIRC5 (Hsa) | marker via orthology, IEA based on BIRC5 (Hsa)
- birc5b (baculoviral IAP repeat containing 5b): marker via orthology, IEA based on BIRC5 (Hsa) | implicated via orthology, IEA based on BIRC5 (Hsa)
- ca9 (carbonic anhydrase 9): implicated via orthology, IEA based on CA9 (Hsa)
- cadm1a (cell adhesion molecule 1a): marker via orthology, IEA based on CADM1 (Hsa)
- cadm1b (cell adhesion molecule 1b): marker via orthology, IEA based on CADM1 (Hsa)
- ccnd1 (cyclin D1): implicated via orthology, IEA based on CCND1 (Hsa)
- ccne1 (cyclin E1): marker via orthology, IEA based on CCNE1 (Hsa)
- ccng1 (cyclin G1): marker via orthology, IEA based on CCNG1 (Hsa)
- cd44a (CD44 molecule (IN blood group) a): marker via orthology, IEA based on CD44 (Hsa)
- cd44b (CD44 molecule (IN blood group) b): marker via orthology, IEA based on CD44 (Hsa)
- cdh1 (cadherin 1, type 1, E-cadherin (epithelial)): implicated via orthology, IEA based on CDH1 (Hsa)
- cdk2 (cyclin dependent kinase 2): marker via orthology, IEA based on CDK2 (Hsa)
- cdk4 (cyclin dependent kinase 4): implicated via orthology, IEA based on CDK4 (Hsa) | marker via orthology, IEA based on CDK4 (Hsa)
- cdkn1a (cyclin dependent kinase inhibitor 1A): marker via orthology, IEA based on CDKN1A (Hsa)
- cdkn1ba (cyclin dependent kinase inhibitor 1Ba): marker via orthology, IEA based on CDKN1B (Hsa)
- cdkn1bb (cyclin dependent kinase inhibitor 1Bb): marker via orthology, IEA based on CDKN1B (Hsa)
- cdkn2 (cyclin dependent kinase inhibitor 2): marker via orthology, IEA based on CDKN2A (Hsa), CDKN2B (Hsa); IEA based on CDKN2A (Hsa) | implicated via orthology, IEA based on CDKN2A (Hsa)
- chek2 (checkpoint kinase 2): marker via orthology, IEA based on CHEK2 (Hsa)
- ctnna1 (catenin alpha 1): marker via orthology, IEA based on CTNNA1 (Hsa)
- ctnnb1 (catenin beta 1): marker via orthology, IEA based on CTNNB1 (Hsa)
- ctnnb2 (catenin, beta 2): marker via orthology, IEA based on CTNNB1 (Hsa)
- dnmt1 (DNA methyltransferase 1): marker via orthology, IEA based on DNMT1 (Hsa)
- dnmt3ba (DNA methyltransferase 3 beta, duplicate a): marker via orthology, IEA based on DNMT3B (Hsa) | implicated via orthology, IEA based on DNMT3B (Hsa)
- dnmt3bb.1 (DNA methyltransferase 3 beta, tandem duplicate b.1): implicated via orthology, IEA based on DNMT3B (Hsa) | marker via orthology, IEA based on DNMT3B (Hsa)
- dnmt3bb.2 (DNA methyltransferase 3 beta, tandem duplicate b.2): marker via orthology, IEA based on DNMT3B (Hsa) | implicated via orthology, IEA based on DNMT3B (Hsa)
- dnmt3bb.3 (DNA methyltransferase beta, tandem duplicate b.3): marker via orthology, IEA based on DNMT3B (Hsa) | implicated via orthology, IEA based on DNMT3B (Hsa)
- egfra (epidermal growth factor receptor a (erythroblastic leukemia viral (v-erb-b) oncogene homolog, avian)): marker via orthology, IEA based on EGFR (Hsa)
- egfrb (epidermal growth factor receptor b (erythroblastic leukemia viral (v-erb-b) oncogene homolog, avian)): marker via orthology, IEA based on EGFR (Hsa)
- erbb2 (erb-b2 receptor tyrosine kinase 2): marker via orthology, IEA based on ERBB2 (Hsa)
- erbb3a (erb-b2 receptor tyrosine kinase 3a): marker via orthology, IEA based on ERBB3 (Hsa)
- erbb3b (erb-b2 receptor tyrosine kinase 3b): marker via orthology, IEA based on ERBB3 (Hsa)
- erbb4a (erb-b2 receptor tyrosine kinase 4a): marker via orthology, IEA based on ERBB4 (Hsa)
- erbb4b (erb-b2 receptor tyrosine kinase 4b): marker via orthology, IEA based on ERBB4 (Hsa)
- fancf (FA complementation group F): implicated via orthology, IEA based on FANCF (Hsa)
- faslg (Fas ligand (TNF superfamily, member 6)): marker via orthology, IEA based on FASLG (Hsa)
- fgfr2 (fibroblast growth factor receptor 2): marker via orthology, IEA based on FGFR2 (Hsa)
- fgfr3 (fibroblast growth factor receptor 3): implicated via orthology, IEA based on FGFR3 (Hsa)
- fhit (fragile histidine triad diadenosine triphosphatase): implicated via orthology, IEA based on FHIT (Hsa)
- flt1 (fms related receptor tyrosine kinase 1): marker via orthology, IEA based on FLT1 (Hsa)
- hdac1 (histone deacetylase 1): marker via orthology, IEA based on HDAC1 (Hsa)
- hdac6 (histone deacetylase 6): marker via orthology, IEA based on HDAC6 (Hsa)
- hrasa (HRas proto-oncogene, GTPase a): marker via orthology, IEA based on HRAS (Hsa)
- hrasb (HRas proto-oncogene, GTPase b): marker via orthology, IEA based on HRAS (Hsa)
- igfbp3 (insulin like growth factor binding protein 3): marker via orthology, IEA based on IGFBP3 (Hsa)
- im:7151449 (im:7151449): marker via orthology, IEA based on CD46 (Hsa)
- kdr (kinase insert domain receptor (a type III receptor tyrosine kinase)): marker via orthology, IEA based on KDR (Hsa)
- kras (KRas proto-oncogene, GTPase): implicated via orthology, IEA based on KRAS (Hsa)
- mgp (matrix Gla protein): marker via orthology, IEA based on MGP (Hsa)
- mhc2d8.45b1 (major histocompatibility complex class II d8.45b1): implicated via orthology, IEA based on HLA-DRB1 (Hsa)
- mhc2dab (major histocompatibility complex class II DAB gene): implicated via orthology, IEA based on HLA-DRB1 (Hsa)
- mhc2dbb (major histocompatibility complex class II DBB gene): implicated via orthology, IEA based on HLA-DRB1 (Hsa)
- mhc2dcb (major histocompatibility complex class II DCB gene): implicated via orthology, IEA based on HLA-DRB1 (Hsa)
- mhc2dgb (major histocompatibility complex class II DGB gene): implicated via orthology, IEA based on HLA-DRB1 (Hsa)
- mlh1 (mutL homolog 1, colon cancer, nonpolyposis type 2 (E. coli)): marker via orthology, IEA based on MLH1 (Hsa)
- mmp2 (matrix metallopeptidase 2): marker via orthology, IEA based on MMP2 (Hsa)
- msh2 (mutS homolog 2 (E. coli)): marker via orthology, IEA based on MSH2 (Hsa)
- phb1 (prohibitin 1): marker via orthology, IEA based on PHB1 (Hsa)
- ptena (phosphatase and tensin homolog A): marker via orthology, IEA based on PTEN (Hsa)
- ptenb (phosphatase and tensin homolog B): marker via orthology, IEA based on PTEN (Hsa)
- ptgs2a (prostaglandin-endoperoxide synthase 2a): marker via orthology, IEA based on PTGS2 (Hsa)
- ptgs2b (prostaglandin-endoperoxide synthase 2b): marker via orthology, IEA based on PTGS2 (Hsa)
- rela (RELA proto-oncogene, NF-kB subunit a): marker via orthology, IEA based on RELA (Hsa)
- si:ch73-383l1.1 (si:ch73-383l1.1): marker via orthology, IEA based on ERBB4 (Hsa)
- si:dkey-30c15.12 (si:dkey-30c15.12): implicated via orthology, IEA based on CDH1 (Hsa)
- skp2 (S-phase kinase-associated protein 2, E3 ubiquitin protein ligase): marker via orthology, IEA based on SKP2 (Hsa) | implicated via orthology, IEA based on SKP2 (Hsa)
- st14a (ST14 transmembrane serine protease matriptase a): marker via orthology, IEA based on ST14 (Hsa)
- st14b (ST14 transmembrane serine protease matriptase b): marker via orthology, IEA based on ST14 (Hsa)
- stat3 (signal transducer and activator of transcription 3 (acute-phase response factor)): marker via orthology, IEA based on STAT3 (Hsa)
- tert (telomerase reverse transcriptase): marker via orthology, IEA based on TERT (Hsa)
- thrb (thyroid hormone receptor beta): implicated via orthology, IEA based on THRB (Hsa)
- top2a (DNA topoisomerase II alpha): marker via orthology, IEA based on TOP2A (Hsa)
- tp73 (tumor protein p73): marker via orthology, IEA based on TP73 (Hsa)
- tspan34a (tetraspanin 34a): marker via orthology, IEA based on TSPAN1 (Hsa)
- tspan34b (tetraspanin 34b): marker via orthology, IEA based on TSPAN1 (Hsa)
- vegfaa (vascular endothelial growth factor Aa): marker via orthology, IEA based on VEGFA (Hsa)
- vegfab (vascular endothelial growth factor Ab): marker via orthology, IEA based on VEGFA (Hsa)
- xiap (X-linked inhibitor of apoptosis): marker via orthology, IEA based on XIAP (Hsa)

Further genes annotated to more specific terms (201):
adar, apex1, bag1, baxa, baxb, bcl2a, bcl2b, bcl2l1, birc2, brip1, bsg, casp3a, casp3b, ccl20a.3, ccl20a.4, ccl20b, ccl20l, ccl39.6, ccnb1, ccnd3, ccr11.1, ccr2, cd28, cd82a, cd82b,
cd9a, cd9b, cdh13, cdk1, cib1, csf1ra, csf1rb, cxcr4a, cxcr4b, dlg1a, dlg1b, dre-mir-152, dre-mir-21-1, dre-mir-21-2, ebag9, efemp2a, efemp2b, erap1a, erap1b, fanca, fgf7, fosaa, fosab, fosl1a, fosl1b,
foxp3a, foxp3b, gstm.1, gstm.2, gstt1a, gstt1b, hnrnpca, hnrnpcb, hoxb13a, hspa8, ifnphi2, ifnphi3, igf1ra, igf1rb, il10, il12ba, il12bb, il1b, il1rl1, il21, il4, il6, insra, insrb, kmt2a,
kmt2e, map2k6, mdc1, med4, mgmt, mhc1uba, mhc1uma, mhc1zba, mhc1zca, mhc1zda, mhc1zea, mhc1zfa, mhc1zja, mmp13a.1, mmp13b, mthfr, mxa, mxb, myd88, ndufs6, nlrb5, nlrc11, nlrc7, nlrc8, nlrc9,
nlrp1, nlrp12l, nlrp3, nlrp3l2, notch1a, notch1b, notch3, nras, pgm3, prkn, ptgs1, ptk2aa, ptk2ab, ptpn11a, ptpn11b, ptpn6, rassf1, rb1, rca2.1, rca2.2, rhoh, rnasel2, rnasel3, rnh1, serpinf1,
sf3b4, si:ch211-133h13.1, si:ch211-149a19.3, si:ch211-181d7.1, si:ch211-181d7.2, si:ch211-187g4.1, si:ch211-196h16.5, si:ch211-207e19.2, si:ch211-226o13.1, si:ch211-241b2.5, si:ch211-76m11.3, si:ch73-217n20.1, si:ch73-24k9.2, si:ch73-286h23.3, si:dkey-11n14.1, si:dkey-121n8.5, si:dkey-121n8.7, si:dkey-165e24.1, si:dkey-230i18.2, si:dkey-23k10.2, si:dkey-26m3.3, si:dkey-71l4.3, si:dkey-71l4.4, si:dkey-7i4.1, si:dkey-82i20.1,
si:dkeyp-100h4.1, si:dkeyp-15a6.2, si:dkeyp-77c4.1, smad2, smad3a, smad3b, smad4a, smad4b, sos1, sparc, srsf1a, srsf1b, stk11, tap1, tap2a, tap2c, tap2t, tfr1a, tfr1b, tgfb1a, tgfb1b, timp2a, timp2b, timp4.1, timp4.2,
timp4.3, tk1, tlr2, tlr3, tlr4ba, tlr7, tlr8a, tlr8b, tlr9, tmbim6, tmc6b, tmc8, tnfa, tnfb, tnfrsf18, tnfrsfa, tp53, tp63, tsg101a, tsg101b, tymp, ube3a, xrcc1, zfhx3a, zfhx3b,
zgc:55558
